Organism: Mus musculus
Source: Enrichr library MGI Mammalian Phenotype 2017
Set type: genes associated with a phenotype

Genes (51):
Scn1b, Arx, Slc17a5, Mecp2, Ube3a, Pacsin1, Nr4a3, Neurod2, Gabbr2, Akt3, Gabbr1, Lhx6, Plppr4, Slc7a10, Gabra1, Kcnc2, Celf4, Gad2, Bckdk, Kcnj11, Acp2, Htt, Clcn3, Lgi1, Fcgr2b,
Hcn2, Helt, Kcnq2, Ap3b2, Itpr1, Fosb, Ptgs2, Slc12a5, Otc, Dnm1, Scn1a, Snap91, S1pr2, Ryr2, Rai1, Kcna1, Kcnj6, Gria2, Mbnl2, Szt2, Neurod1, Vcp, Fmr1, Slc9a1, Glra1,
Plp1

Gene list: MP:0003997 tonic-clonic seizures
